Organism: Homo sapiens
Source: Probes & Drugs

Targets (5):
- AHR (aryl hydrocarbon receptor): cellular pActivity 6.62
- CDK2 (cyclin dependent kinase 2): biochemical pActivity 4.57
- FBXO3 (F-box protein 3): biochemical pActivity 4.7
- MEX-5: biochemical pActivity 4.48
- POLB (DNA polymerase beta): biochemical pActivity 4.45

Compound: PD005100
